# N-acetylgalactosaminide beta-1,3-galactosyltransferase activity

Organism: Caenorhabditis elegans
Source: Gene Ontology annotations
Aspect: molecular function
Evidence codes: EXP inferred from experiment; IBA biological aspect of ancestor; IEA electronic annotation

Catalysis of the reaction: an N-acetyl-alpha-D-galactosaminyl derivative + UDP-alpha-D-galactose = a beta-D-galactosyl-(1->3)-N-acetyl-alpha-D-galactosaminyl derivative + UDP + H+.

Genes annotated directly (3):
- bus-22 (uncharacterized protein): enables, IBA
- C38H2.2 (Glycoprotein-N-acetylgalactosamine 3-beta-galactosyltransferase 1): enables, EXP PMID:16762980; IEA; IBA
- ZC250.2 (N-acetylgalactosaminide beta-1,3-galactosyltransferase): enables, IEA

Genes annotated directly: enables, IEA; IBA (9):
C02H6.1, W09D10.5, F56H6.1, bus-4, Y38C1AB.5, C17A2.3, E03H4.3, Y38C1AB.1, C16D9.6

Identifier: GO:0016263
Synonyms: glycoprotein-N-acetylgalactosamine 3-beta-galactosyltransferase activity
Parent terms: is a UDP-galactosyltransferase activity; is a beta-1,3-galactosyltransferase activity; is a catalytic activity, acting on a glycoprotein
